Organism: Bos taurus
Source: Gene Ontology annotations
Aspect: cellular component
Evidence codes: IEA electronic annotation

Genes annotated directly (1):
- SPTBN4 (spectrin beta, non-erythrocytic 4): located in, IEA

GO term: cell body fiber
A neuron projection that is found in unipolar neurons and corresponds to the region between the cell body and the point at which the single projection branches.
Identifier: GO:0070852
Synonyms: cell body fibre
Parent terms: is a neuron projection
